pseudophosphatase activity
Sus scrofa, Gene Ontology annotations

Maintains the phosphorylation state of certain molecules by associating with them and preventing them from associating with active phosphatases, and thus inhibiting the enzyme activity without interacting with the enzyme. Often pertains to proteins belonging to dual-specificity phosphatase family but lacking critical active site residues.

Identifier: GO:0001691
Parent terms: is a phosphatase inhibitor activity
Aspect: molecular function
Evidence codes: IBA biological aspect of ancestor; IEA electronic annotation

Genes annotated directly (2):
- STYX (serine/threonine/tyrosine interacting protein): enables, IEA
- STYXL1 (serine/threonine/tyrosine interacting like 1): enables, IBA; IEA
